# CYP51P3

Organism: Homo sapiens
Source: miEAA, NPInter mature

microRNAs (3):
- hsa-miR-6088
- hsa-miR-4770
- hsa-miR-143-3p
